Gene set: r3 part of basolateral reticular formation
Species: Mus musculus (genes given as human orthologs)
Database: Harmonizome dataset Allen Brain Atlas Adult Mouse Brain Tissue Gene Expression Profiles
Set type: tissue
Association: gene-tissue associations by differential expression of gene across tissues
Measurement: gene expression by in situ hybridization

High expression (146):
KIF12 PGM3 STAT2 KRT16 AP1G2 TEX26 TMEM87A PHIP TCIRG1 KLK7 GFRA4 ARMCX6 BCL2L13 RPA2 MRM3 FKBP11 POLR3G LRRC14B GRAP ORAI1 DACH2 ATP8B1 NOL6 EPRS1 FLT4
OR51I1 SLC7A2 APOA2 PDE12 ZNF169 ARHGAP15 DBH RAB8A RNF113A MNX1 NUBP1 TPD52L3 ERAL1 RASSF10 MRPS18C GPSM3 STK31 EXOC2 NOL9 CIDEA CDCP2 HEXD RND3 TTC9C MRPL18
PRR14L BUD23 RRAGA ERCC5 TFF3 RETSAT OR4B1 NFASC NUDT5 TAGLN3 GDAP2 CASP14 RINL LIPM ETFBKMT HAO1 CAND1 THRSP EID3 TEX55 TBC1D31 DTX3L TMPRSS12 ICAM4 LRRC61
YTHDF3 SMU1 TUBB2A EEA1 MAP1B WASHC3 FAABTP NDUFAB1 IFT122 BLOC1S6 SAP30L KCTD21 GET3 TMIGD1 ZSCAN22 SLC6A2 GULP1 ADAMTS14 TMEM62 IARS2 TAPT1 C9orf72 RASSF6 HPN SURF2
RDH14 RPRD2 NIPBL TMEM207 TCF15 EVPL ARMCX2 ZFAND2A PIF1 HEPACAM2 ERICH1 KIF5A GPR180 TTC23L ABCA2 GGA3 COPE SLC4A9 UPK3BL1 EIF1AX KDM2B SKP2 AP3S2 SLC16A1 GSDMD
INSL6 EEF1AKMT2 SERPINE1 REG3A TALDO1 DCP2 REL DMGDH NFKBIB SYT15 STK32A PSTK ZNF449 RTN2 APLP1 WDR41 XK PRRT4 DIPK1A MRPL21 C1orf159

Low expression (251):
RBM39, NRROS, MRGPRX4, PCDHGB6, SHISA2, KCNG3, OR4K2, NSMCE4A, MEIOC, TICAM1, FSHR, HIC1, ZNF551, OR10J5, GLDC, OR1I1, CFAP96, FAM217B, FER1L5, AP1S3, ZNF608, MTARC2, SLC46A2, SPAM1, SRSF11,
CYP3A7, TERB1, SLC12A1, RHBG, ADAMTSL1, LRRC38, FAM110D, ARL4A, ACSS1, H2AC15, KCNK7, TSACC, ALAS2, PTCRA, PHETA2, MARVELD1, P2RY6, FZD3, ITGA1, SPATA25, AQP2, RBM44, NFYA, PKHD1L1, OSMR,
ITLN1, COQ4, GZMA, MYO1H, ALG3, OR6A2, PATE2, PRG2, TNS3, PCDHGA10, CCND2, DIPK1C, UTP4, UNC5D, C1QTNF9B, PCSK4, ARID5A, ZC3H6, DUSP6, ARL13A, MUC20, MFGE8, RS1, POLQ, HOXA6,
PCDHGA1, NAT8B, PCDHGA4, ZBTB37, ZNF667, ABHD15, ZNF778, LIPN, FMN1, MAN1C1, IGFBP1, OR2B11, RASAL3, GPR20, KRTCAP3, CDH15, AIF1, SMAGP, GPA33, PDZRN3, MLIP, CRY1, RHOH, CYBB, TDO2,
SLMAP, DEFB116, TRAT1, SYT16, KMO, C8orf76, PTBP3, ERCC6L, NRTN, SLC16A7, ARGLU1, EN2, CNGA1, ZNF865, IRF5, PLK5, CCL5, HPS1, DPPA2, PRELID2, PKNOX2, GPR33, PCDHGB3, NPAS2, MSX1,
KIF4A, OSR2, TREM1, ACTN2, GPR35, POF1B, SIPA1L1, LEP, E2F5, PTX4, DNAI3, FAT4, IL22RA1, LPCAT3, TMEM114, SERINC4, PMCH, BMP2, CDH1, MGST2, ODAD4, CENPP, ADRA2B, NDST1, OR5J2,
ZBTB39, TMOD4, FAM227A, CNOT8, CFAP141, CCK, DRC11, NR2F2, E2F2, EPOR, CTDSPL, SNX33, SLC17A4, CYP17A1, OR10A2, L3MBTL3, PDX1, PDLIM5, BAHCC1, ARHGAP42, FRMD6, FEZF1, DHTKD1, RNASE12, MARCHF4,
MERTK, EPHA2, SPMIP8, SUCLG2, RAD51C, CCL25, PBLD, ADAMTS20, HK3, ACMSD, WT1, TYRP1, KL, BHLHE23, EGR3, TMPRSS11E, EPHX3, BAZ1A, ING5, RUNX3, RFX6, KDM6A, FREM1, DGKZ, NR3C1,
SELENON, OR52I2, DBX2, CCR8, MPL, AIPL1, COL9A3, TRPM1, RHCG, OR1J1, TMEM47, CSTF3, PGK2, CNFN, NALCN, GAL3ST2, CCDC175, PRRG3, C6orf15, TCEANC, ST14, OPN4, DSC3, SPHK2, SUSD5,
CASP4, F13A1, EGFL6, KCNF1, MAP3K21, MAPK4, OPN3, CCDC63, TNFAIP2, STAG3, DNTT, DAGLA, GRTP1, GUF1, RYR1, BPIFA3, SMPD3, TAF12, S1PR3, IQGAP2, SEC14L3, ENPP1, SIX5, GPR161, SLAMF1,
ARMC10
